Leukodystrophy
Homo sapiens, Enrichr library GeDiPNet 2023

Set type: genes associated with a disease
Resource: http://gedipnet.bicnirrh.res.in/

Genes (109):
- ABAT (4-aminobutyrate aminotransferase)
- ABCD1 (ATP binding cassette subfamily D member 1)
- ACER3 (alkaline ceramidase 3)
- ACOX1 (acyl-CoA oxidase 1)
- ADAR (adenosine deaminase RNA specific)
- AIFM1 (apoptosis inducing factor mitochondria associated 1)
- AIMP1 (aminoacyl tRNA synthetase complex interacting multifunctional protein 1)
- AIMP2 (aminoacyl tRNA synthetase complex interacting multifunctional protein 2)
- ALMS1 (ALMS1 centrosome and basal body associated protein)
- ARSA (arylsulfatase A)
- BOLA3 (bolA family member 3)
- COL4A1 (collagen type IV alpha 1 chain)
- COX15 (cytochrome c oxidase assembly factor COX15)
- COXFA4 (cytochrome c oxidase associated subunit FA4)
- CSF1R (colony stimulating factor 1 receptor)
- CTC1 (CST telomere replication complex component 1)
- DAG1 (dystroglycan 1)
- DARS1 (aspartyl-tRNA synthetase 1)
- DEGS1 (delta 4-desaturase, sphingolipid 1)
- ECHS1 (enoyl-CoA hydratase, short chain 1)
- EDNRB (endothelin receptor type B)
- EIF2B5 (eukaryotic translation initiation factor 2B subunit epsilon)
- EPRS1 (glutamyl-prolyl-tRNA synthetase 1)
- FBXL4 (F-box and leucine rich repeat protein 4)
- FOXRED1 (FAD dependent oxidoreductase domain containing 1)
- GALC (galactosylceramidase)
- GJC2 (gap junction protein gamma 2)
- GLRX5 (glutaredoxin 5)
- HIKESHI (heat shock protein nuclear import factor hikeshi)
- HSPD1 (heat shock protein family D (Hsp60) member 1)
- HYCC1 (hyccin PI4KA lipid kinase complex subunit 1)
- IBA57 (iron-sulfur cluster assembly factor IBA57)
- IFIH1 (interferon induced with helicase C domain 1)
- ISCA1 (iron-sulfur cluster assembly 1)
- ISCA2 (iron-sulfur cluster assembly 2)
- LIPT1 (lipoyltransferase 1)
- LMNB1 (lamin B1)
- MT-ND1 (mitochondrially encoded NADH dehydrogenase 1)
- MT-ND2 (mitochondrially encoded NADH dehydrogenase 2)
- MT-ND3 (mitochondrially encoded NADH dehydrogenase 3)
- MTFMT (mitochondrial methionyl-tRNA formyltransferase)
- NADK2 (NAD kinase 2, mitochondrial)
- NDUFA1 (NADH:ubiquinone oxidoreductase subunit A1)
- NDUFA10 (NADH:ubiquinone oxidoreductase subunit A10)
- NDUFA11 (NADH:ubiquinone oxidoreductase subunit A11)
- NDUFA12 (NADH:ubiquinone oxidoreductase subunit A12)
- NDUFA13 (NADH:ubiquinone oxidoreductase subunit A13)
- NDUFA2 (NADH:ubiquinone oxidoreductase subunit A2)
- NDUFA6 (NADH:ubiquinone oxidoreductase subunit A6)
- NDUFA9 (NADH:ubiquinone oxidoreductase subunit A9)
- NDUFAF1 (NADH:ubiquinone oxidoreductase complex assembly factor 1)
- NDUFAF2 (NADH:ubiquinone oxidoreductase complex assembly factor 2)
- NDUFAF3 (NADH:ubiquinone oxidoreductase complex assembly factor 3)
- NDUFAF4 (NADH:ubiquinone oxidoreductase complex assembly factor 4)
- NDUFAF5 (NADH:ubiquinone oxidoreductase complex assembly factor 5)
- NDUFAF6 (NADH:ubiquinone oxidoreductase complex assembly factor 6)
- NDUFB10 (NADH:ubiquinone oxidoreductase subunit B10)
- NDUFB11 (NADH:ubiquinone oxidoreductase subunit B11)
- NDUFB3 (NADH:ubiquinone oxidoreductase subunit B3)
- NDUFB8 (NADH:ubiquinone oxidoreductase subunit B8)
- NDUFB9 (NADH:ubiquinone oxidoreductase subunit B9)
- NDUFS1 (NADH:ubiquinone oxidoreductase core subunit S1)
- NDUFS2 (NADH:ubiquinone oxidoreductase core subunit S2)
- NDUFS3 (NADH:ubiquinone oxidoreductase core subunit S3)
- NDUFS4 (NADH:ubiquinone oxidoreductase subunit S4)
- NDUFS6 (NADH:ubiquinone oxidoreductase subunit S6)
- NDUFS7 (NADH:ubiquinone oxidoreductase core subunit S7)
- NDUFS8 (NADH:ubiquinone oxidoreductase core subunit S8)
- NDUFV1 (NADH:ubiquinone oxidoreductase core subunit V1)
- NDUFV2 (NADH:ubiquinone oxidoreductase core subunit V2)
- NKX6-2 (NK6 homeobox 2)
- NUBPL (NUBP iron-sulfur cluster assembly factor, mitochondrial)
- PC (pyruvate carboxylase)
- PDHA1 (pyruvate dehydrogenase E1 subunit alpha 1)
- PET100 (PET100 cytochrome c oxidase chaperone)
- PEX1 (peroxisomal biogenesis factor 1)
- PEX16 (peroxisomal biogenesis factor 16)
- PI4KA (phosphatidylinositol 4-kinase alpha)
- PLEKHG2 (pleckstrin homology and RhoGEF domain containing G2)
- PNPT1 (polyribonucleotide nucleotidyltransferase 1)
- POLR1C (RNA polymerase I and III subunit C)
- POLR3A (RNA polymerase III subunit A)
- POLR3B (RNA polymerase III subunit B)
- PSAP (prosaposin)
- PYCR2 (pyrroline-5-carboxylate reductase 2)
- RARS1 (arginyl-tRNA synthetase 1)
- RNASEH2A (ribonuclease H2 subunit A)
- RNASEH2B (ribonuclease H2 subunit B)
- RNASEH2C (ribonuclease H2 subunit C)
- RNF216 (ring finger protein 216)
- SAMHD1 (SAM and HD domain containing deoxynucleoside triphosphate triphosphohydrolase 1)
- SCO2 (synthesis of cytochrome C oxidase 2)
- SDHA (succinate dehydrogenase complex flavoprotein subunit A)
- SLC16A2 (solute carrier family 16 member 2)
- SLC17A5 (solute carrier family 17 member 5)
- SLC19A3 (solute carrier family 19 member 3)
- SNAP29 (synaptosome associated protein 29)
- SNORD118 (small nucleolar RNA, C/D box 118)
- SP110 (SP110 nuclear body protein)
- SPG11 (SPG11 vesicle trafficking associated, spatacsin)
- SURF1 (SURF1 cytochrome c oxidase assembly factor)
- TACO1 (translational activator of cytochrome c oxidase I)
- TIMMDC1 (translocase of inner mitochondrial membrane domain containing 1)
- TMEM106B (transmembrane protein 106B)
- TMEM126B (transmembrane protein 126B)
- TREX1 (three prime repair exonuclease 1)
- TUBB4A (tubulin beta 4A class IVa)
- TUFM (Tu translation elongation factor, mitochondrial)
- VPS11 (VPS11 core subunit of CORVET and HOPS complexes)
